# positive regulation of interleukin-15 production

Organism: Macaca mulatta
Source: Gene Ontology annotations
Aspect: biological process
Evidence codes: IEA electronic annotation

Any process that activates or increases the frequency, rate, or extent of interleukin-15 production.

Genes annotated directly (1):
- TIRAP (TIR domain containing adaptor protein): involved in, IEA

Identifier: GO:0032738
Synonyms: positive regulation of IL-15 production; up regulation of interleukin-15 production; up-regulation of interleukin-15 production; upregulation of interleukin-15 production
Parent terms: is a positive regulation of cytokine production; is a regulation of interleukin-15 production
Regulates: positively regulates interleukin-15 production
